Set: NGFRAP1
Species: Homo sapiens
Database: Harmonizome dataset Pathway Commons Protein-Protein Interactions
Description: nerve growth factor receptor (TNFRSF16) associated protein 1.  (NCBI Entrez Gene Database, 27018)
Link: http://www.ncbi.nlm.nih.gov/gene/27018
Set type: interacting protein
Association: protein-protein associations from low-throughput or high-throughput protein-protein interaction data
Measurement: association by data aggregation

Genes (26):
- AIMP2 (aminoacyl tRNA synthetase complex interacting multifunctional protein 2)
- CACYBP (calcyclin binding protein)
- CASP2 (caspase 2)
- CASP3 (caspase 3)
- CCDC116 (coiled-coil domain containing 116)
- CCDC85B (coiled-coil domain containing 85B)
- DIABLO (diablo IAP-binding mitochondrial protein)
- MIF (macrophage migration inhibitory factor)
- MNAT1 (MNAT1 component of CDK activating kinase)
- MYB (MYB proto-oncogene, transcription factor)
- NGFR (nerve growth factor receptor)
- NTRK3 (neurotrophic receptor tyrosine kinase 3)
- PTPN13 (protein tyrosine phosphatase non-receptor type 13)
- SIVA1 (SIVA1 apoptosis inducing factor)
- SMAD2 (SMAD family member 2)
- SMPD1 (sphingomyelin phosphodiesterase 1)
- TRAF1 (TNF receptor associated factor 1)
- TRAF2 (TNF receptor associated factor 2)
- TRAF3 (TNF receptor associated factor 3)
- TRAF4 (TNF receptor associated factor 4)
- TRAF5 (TNF receptor associated factor 5)
- TRAF6 (TNF receptor associated factor 6)
- TSC1 (TSC complex subunit 1)
- UBC (ubiquitin C)
- VTA1 (vesicle trafficking 1)
- YWHAE (tyrosine 3-monooxygenase/tryptophan 5-monooxygenase activation protein epsilon)
